# regulation of epidermal cell differentiation

Organism: Gallus gallus
Source: Gene Ontology annotations
Aspect: biological process
Evidence codes: IBA biological aspect of ancestor; IEA electronic annotation

Any process that modulates the frequency, rate or extent of epidermal cell differentiation.

Genes annotated directly (3):
- KLF7 (Kruppel like factor 7): involved in, IEA
- MAFF (MAF bZIP transcription factor F): involved in, IBA
- MAFG (MAF bZIP transcription factor G): involved in, IBA

Further genes annotated to more specific terms (21):
- DSP (desmoplakin)
- DLL1 (delta like canonical Notch ligand 1)
- MED1 (mediator complex subunit 1)
- PKP1 (plakophilin 1)
- NME2 (NME/NM23 nucleoside diphosphate kinase 2)
- BMP4 (bone morphogenetic protein 4)
- COPS3 (COP9 signalosome subunit 3)
- VDR (vitamin D (1,25- dihydroxyvitamin D3) receptor)
- OVOL3 (ovo like zinc finger 3)
- SFN (stratifin)
- PRKCH (protein kinase C eta)
- SHOC2 (SHOC2, leucine rich repeat scaffold protein)
- EXTL3 (exostosin like glycosyltransferase 3)
- ROCK2 (Rho associated coiled-coil containing protein kinase 2)
- NUMA1 (nuclear mitotic apparatus protein 1)
- ETV4 (ETS variant 4)
- SRSF6 (serine and arginine rich splicing factor 6)
- KDF1 (keratinocyte differentiation factor 1)
- MACROH2A2 (macroH2A.2 histone)
- NCOA3 (nuclear receptor coactivator 3)
- SFRP4 (secreted frizzled related protein 4)

Identifier: GO:0045604
Parent terms: is a regulation of epithelial cell differentiation; is a regulation of epidermis development
Regulates: regulates epidermal cell differentiation
Child terms with annotated genes: negative regulation of epidermal cell differentiation (4); positive regulation of epidermal cell differentiation (15); regulation of keratinocyte differentiation (17)
